# NONHSAG055289

Organism: Homo sapiens
Source: miEAA, NPInter mature

microRNAs (8):
- hsa-miR-744-3p
- hsa-miR-7-2-3p
- hsa-miR-34a-3p
- hsa-miR-449a
- hsa-miR-34c-5p
- hsa-miR-449b-3p
- hsa-miR-665
- hsa-miR-152-3p
